Organism: Mus musculus (genes given as human orthologs)
Source: Harmonizome dataset MPO Gene-Phenotype Associations
Set type: phenotype
Association: gene-phenotype associations from phenotyping studies of knockout mice
Measurement: association by various assays depending on phenotype

Genes (22):
ACTR6, AKR1B1, BBS4, CALCB, CASR, CLDN16, GIT2, KEL, LONRF3, MTA3, SCG5, SLC12A1, SLC12A3, SLC20A2, SLC2A9, STK39, TRIM45, TRMT10A, TRPM6, TRPM7, WNK4, XK

Gene list: abnormal magnesium ion homeostasis
anomaly in the processes involved in the maintenance of an internal equilibrium of magnesium ions within the body or between a cell and its external environment (Mammalian Phenotype Ontology, MP_0011979)
Link: http://www.informatics.jax.org/searches/Phat.cgi?id=MP:0011979
